# negative regulation of osteoclast development

Organism: Xenopus tropicalis
Source: Gene Ontology annotations
Aspect: biological process
Evidence codes: IEA electronic annotation

Any process that stops, prevents or reduces the frequency, rate or extent of osteoclast development.

Genes annotated directly (2):
- fbn1 (fibrillin 1): acts upstream of or within, IEA
- fbxw7 (F-box and WD repeat domain containing 7): acts upstream of or within, IEA

Identifier: GO:2001205
Synonyms: negative regulation of osteoclast cell development
Parent terms: is a negative regulation of osteoclast differentiation; is a regulation of osteoclast development
Regulates: negatively regulates osteoclast development
